Organism: Rattus norvegicus
Source: Gene Ontology annotations
Aspect: biological process
Evidence codes: ISO sequence orthology; ISS sequence or structural similarity

Genes annotated directly (2):
- Pram1 (PML-RARA regulated adaptor molecule 1): acts upstream of or within, ISO
- Syk (spleen associated tyrosine kinase): involved in, ISS; ISO

Further genes annotated to more specific terms (8):
Abr, Bcr, Cd177, Itgam, Itgb2, Lypd10l1, Ptafr, Spi1

GO term: regulation of neutrophil degranulation
Any process that modulates the frequency, rate, or extent of neutrophil degranulation.
Identifier: GO:0043313
Synonyms: regulation of neutrophil granule exocytosis
Parent terms: is a regulation of myeloid leukocyte mediated immunity; is a regulation of leukocyte degranulation; is a regulation of immune response
Regulates: regulates neutrophil degranulation
Child terms with annotated genes: negative regulation of neutrophil degranulation (3); positive regulation of neutrophil degranulation (5)
